Organism: Homo sapiens
Source: Harmonizome dataset InterPro Predicted Protein Domain Annotations
Set type: protein domain
Association: protein-protein domain associations by sequence similarity to domain signatures
Measurement: association by computational motif search

Genes (14):
SLC2A9 SLC2A3 SLC2A4 SLC2A1 SLC2A10 SLC2A13 SLC2A5 SLC2A11 SLC2A8 SLC2A2 SLC2A6 SLC2A14 SLC2A12 SLC2A7

Gene list: Sugar/inositol transporter
Link: https://www.ebi.ac.uk/interpro/entry/IPR003663
